Organism: Sus scrofa
Source: Gene Ontology annotations
Aspect: biological process
Evidence codes: IBA biological aspect of ancestor; IEA electronic annotation

Genes annotated directly (1):
- UMPS (uridine monophosphate synthetase): involved in, IBA; IEA

Further genes annotated to more specific terms (8):
CAD, CDA, DHODH, UCK1, UCK2, UCKL1, UPP1, UPP2

GO term: UMP biosynthetic process
The chemical reactions and pathways resulting in the formation of UMP, uridine monophosphate.
Identifier: GO:0006222
Synonyms: UMP anabolism; UMP biosynthesis; UMP formation; UMP synthesis
Parent terms: is a pyrimidine ribonucleoside monophosphate biosynthetic process; is a pyrimidine ribonucleotide biosynthetic process; is a UMP metabolic process
Child terms with annotated genes: 'de novo' UMP biosynthetic process (3); UMP salvage (6)
